Organism: Caenorhabditis elegans
Source: Alliance of Genome Resources disease annotations
Evidence codes: IEA electronic annotation

Associated genes (1):
- nduv-2 (putative NADH dehydrogenase): implicated via orthology, IEA based on NDUFV2 (Hsa)

Disease: nuclear type mitochondrial complex I deficiency 7
A nuclear type mitochondrial complex I deficiency that has material basis in homozygous or compound heterozygous mutation in the NDUFV2 gene on chromosome 18p11.22.
Identifier: DOID:0112092
Synonyms: MC1DN7; NDUFV2-RELATED CONDITION
Parent terms: is a autosomal recessive disease; is a nuclear type mitochondrial complex I deficiency
